Organism: Drosophila melanogaster
Source: FlyEnrichr library GO Biological Process GeneRIF
Set type: genes linked to the term through PubMed papers that mention both

Genes (9):
- Sik3 (Salt-inducible kinase 3)
- Lgr3 (Leucine-rich repeat-containing G protein-coupled receptor 3)
- AGO2 (Argonaute 2)
- BEAF-32 (Boundary element-associated factor of 32kD)
- Lrrk (Leucine-rich repeat kinase)
- Lapsyn (Leucine-rich repeat activity-regulated protein at synapses)
- Ilp8 (Insulin-like peptide 8)
- Nos (Nitric oxide synthase)
- mnd (minidiscs)

Gene list: leucine catabolic process (GO:0006552)
